Organism: Saccharomyces cerevisiae S288C
Source: Saccharomyces Genome Database phenotype annotations (part 2 of 2)

Genes whose perturbation gives this phenotype, continued:
- PDX3 (pyridoxamine-phosphate oxidase PDX3): null, systematic mutation set, 3 on a scale of 1 to 3, where 3 indicates the highest sensitivity PMID:26341223
- PEF1: null, systematic mutation set, 1 on a scale of 1 to 3, where 3 indicates the highest sensitivity PMID:26341223
- PFA4: null, systematic mutation set, 2 on a scale of 1 to 3, where 3 indicates the highest sensitivity PMID:26341223
- PGS1 (CDP-diacylglycerol--glycerol-3-phosphate 3-phosphatidyltransferase): null, classical genetics PMID:17702459
- PHO23 (Pho23p): reduction of function, systematic mutation set PMID:34663920
- PHO85: null, systematic mutation set, 1 on a scale of 1 to 3, where 3 indicates the highest sensitivity PMID:26341223
- PIL1: null, systematic mutation set, 1 on a scale of 1 to 3, where 3 indicates the highest sensitivity PMID:26341223; reduction of function, systematic mutation set PMID:34663920
- PIN4: null, systematic mutation set, 2 on a scale of 1 to 3, where 3 indicates the highest sensitivity PMID:26341223
- PKC1: null, classical genetics, hypersensitive PMID:14665455
- PKR1: null, systematic mutation set, 2 on a scale of 1 to 3, where 3 indicates the highest sensitivity PMID:26341223
- PLC1: null, systematic mutation set, 1 on a scale of 1 to 3, where 3 indicates the highest sensitivity PMID:26341223
- PMT2: null, systematic mutation set, 1 on a scale of 1 to 3, where 3 indicates the highest sensitivity PMID:26341223
- POP2: null, systematic mutation set PMID:15388447
- PPZ1: null, systematic mutation set, 1 on a scale of 1 to 3, where 3 indicates the highest sensitivity PMID:26341223
- PRP18: null, systematic mutation set, 2 on a scale of 1 to 3, where 3 indicates the highest sensitivity PMID:26341223
- PSY2 (Psy2p): null, systematic mutation set, 1 on a scale of 1 to 3, where 3 indicates the highest sensitivity PMID:26341223
- PTC1: null, systematic mutation set PMID:15388447; null, systematic mutation set, 2 on a scale of 1 to 3, where 3 indicates the highest sensitivity PMID:26341223
- PTK2: reduction of function, systematic mutation set PMID:34663920
- RAD18: null, systematic mutation set, 1 on a scale of 1 to 3, where 3 indicates the highest sensitivity PMID:26341223
- RAD55: reduction of function, systematic mutation set PMID:34663920
- RAV1: null, systematic mutation set, 2 on a scale of 1 to 3, where 3 indicates the highest sensitivity PMID:26341223
- RCE1: null, systematic mutation set, 2 on a scale of 1 to 3, where 3 indicates the highest sensitivity PMID:26341223
- RCY1: null, systematic mutation set, 2 on a scale of 1 to 3, where 3 indicates the highest sensitivity PMID:26341223
- RHO2: null, systematic mutation set, 1 on a scale of 1 to 3, where 3 indicates the highest sensitivity PMID:26341223
- RIM101: null, systematic mutation set, 2 on a scale of 1 to 3, where 3 indicates the highest sensitivity PMID:26341223
- RIM13: null, systematic mutation set, 2 on a scale of 1 to 3, where 3 indicates the highest sensitivity PMID:26341223
- RIM21: null, systematic mutation set, 2 on a scale of 1 to 3, where 3 indicates the highest sensitivity PMID:26341223
- RIM8: null, systematic mutation set, 2 on a scale of 1 to 3, where 3 indicates the highest sensitivity PMID:26341223
- RLM1: null, systematic mutation set, 1 on a scale of 1 to 3, where 3 indicates the highest sensitivity PMID:26341223
- RNR4: null, systematic mutation set, 2 on a scale of 1 to 3, where 3 indicates the highest sensitivity PMID:26341223
- ROX3: null, systematic mutation set, 2 on a scale of 1 to 3, where 3 indicates the highest sensitivity PMID:26341223
- RPA43: reduction of function, systematic mutation set PMID:34663920
- RPB3: null, heterozygous diploid, systematic mutation set PMID:15166135
- RPD3: reduction of function, systematic mutation set PMID:34663920
- RPL12B: null, systematic mutation set, 2 on a scale of 1 to 3, where 3 indicates the highest sensitivity PMID:26341223
- RPL13B (60S ribosomal protein eL13 RPL13B): null, systematic mutation set, 2 on a scale of 1 to 3, where 3 indicates the highest sensitivity PMID:26341223
- RPL14A: null, systematic mutation set, 1 on a scale of 1 to 3, where 3 indicates the highest sensitivity PMID:26341223
- RPL34B: null, systematic mutation set, 2 on a scale of 1 to 3, where 3 indicates the highest sensitivity PMID:26341223
- RPS12: null, systematic mutation set, 1 on a scale of 1 to 3, where 3 indicates the highest sensitivity PMID:26341223
- RSC1: null, systematic mutation set, 2 on a scale of 1 to 3, where 3 indicates the highest sensitivity PMID:26341223
- RSC2: null, systematic mutation set, 1 on a scale of 1 to 3, where 3 indicates the highest sensitivity PMID:26341223
- RSM27: null, systematic mutation set, slow growth on 100 ng/mL, no growth on 200 ng/mL PMID:15166135
- RTT103: null, systematic mutation set, 2 on a scale of 1 to 3, where 3 indicates the highest sensitivity PMID:26341223
- RVS167: null, systematic mutation set, 2 on a scale of 1 to 3, where 3 indicates the highest sensitivity PMID:26341223
- SAC3 (Sac3p): null, systematic mutation set, 2 on a scale of 1 to 3, where 3 indicates the highest sensitivity PMID:26341223
- SBE22: null, systematic mutation set, 1 on a scale of 1 to 3, where 3 indicates the highest sensitivity PMID:26341223
- SCP160: null, systematic mutation set, 1 on a scale of 1 to 3, where 3 indicates the highest sensitivity PMID:26341223
- SDD1: null, systematic mutation set, 1 on a scale of 1 to 3, where 3 indicates the highest sensitivity PMID:26341223
- SEC59 (dolichol kinase): conditional, classical genetics, permissive temperature (23°C) PMID:20602334
- SHE4: null, systematic mutation set, 3 on a scale of 1 to 3, where 3 indicates the highest sensitivity PMID:26341223
- SHP1: null, systematic mutation set, 3 on a scale of 1 to 3, where 3 indicates the highest sensitivity PMID:26341223
- SIC1: reduction of function, systematic mutation set PMID:34663920
- SIM1: null, systematic mutation set, 1 on a scale of 1 to 3, where 3 indicates the highest sensitivity PMID:26341223
- SIN3: null, systematic mutation set, 2 on a scale of 1 to 3, where 3 indicates the highest sensitivity PMID:26341223
- SIT4: null, systematic mutation set PMID:15166135; null, systematic mutation set, 2 on a scale of 1 to 3, where 3 indicates the highest sensitivity PMID:26341223; reduction of function, systematic mutation set PMID:34663920
- SKT5: null, systematic mutation set, slow growth on 100 ng/mL, no growth on 200 ng/mL PMID:15166135; null, systematic mutation set PMID:15388447; null, systematic mutation set, 2 on a scale of 1 to 3, where 3 indicates the highest sensitivity PMID:26341223
- SKY1: reduction of function, systematic mutation set PMID:34663920
- SLA1: null, systematic mutation set PMID:15166135; null, systematic mutation set, 2 on a scale of 1 to 3, where 3 indicates the highest sensitivity PMID:26341223
- SLT2: null, classical genetics, hypersensitive with significant growth defects after prolonged treatment PMID:14665455; null, systematic mutation set, 3 on a scale of 1 to 3, where 3 indicates the highest sensitivity PMID:26341223; reduction of function, systematic mutation set PMID:34663920; 1 more
- SMI1: null, systematic mutation set PMID:15166135; null, systematic mutation set PMID:15388447; null, systematic mutation set, 2 on a scale of 1 to 3, where 3 indicates the highest sensitivity PMID:26341223
- SND3: null, systematic mutation set, 2 on a scale of 1 to 3, where 3 indicates the highest sensitivity PMID:26341223
- SNF1: null, classical genetics PMID:24486034; null, systematic mutation set, 2 on a scale of 1 to 3, where 3 indicates the highest sensitivity PMID:26341223
- SNF2: null, systematic mutation set PMID:15166135
- SNF7: null, systematic mutation set, 3 on a scale of 1 to 3, where 3 indicates the highest sensitivity PMID:26341223
- SNF8: null, systematic mutation set, 1 on a scale of 1 to 3, where 3 indicates the highest sensitivity PMID:26341223
- SPA2: null, systematic mutation set, 1 on a scale of 1 to 3, where 3 indicates the highest sensitivity PMID:26341223
- SPC72: null, systematic mutation set, 2 on a scale of 1 to 3, where 3 indicates the highest sensitivity PMID:26341223
- SPC98: null, heterozygous diploid, systematic mutation set PMID:15166135
- SPT10: null, systematic mutation set PMID:15166135; null, systematic mutation set, 2 on a scale of 1 to 3, where 3 indicates the highest sensitivity PMID:26341223
- SPT20: null, systematic mutation set, 1 on a scale of 1 to 3, where 3 indicates the highest sensitivity PMID:26341223
- SSE1: null, systematic mutation set, 3 on a scale of 1 to 3, where 3 indicates the highest sensitivity PMID:26341223
- SSK2: null, systematic mutation set, 1 on a scale of 1 to 3, where 3 indicates the highest sensitivity PMID:26341223
- SSQ1: null, systematic mutation set, 3 on a scale of 1 to 3, where 3 indicates the highest sensitivity PMID:26341223
- SSZ1: null, systematic mutation set, 2 on a scale of 1 to 3, where 3 indicates the highest sensitivity PMID:26341223
- STE11: null, systematic mutation set, 1 on a scale of 1 to 3, where 3 indicates the highest sensitivity PMID:26341223
- STE14 (protein-S-isoprenylcysteine carboxyl O-methyltransferase): null, systematic mutation set, 1 on a scale of 1 to 3, where 3 indicates the highest sensitivity PMID:26341223
- STE4 (G protein subunit beta): null, systematic mutation set, 1 on a scale of 1 to 3, where 3 indicates the highest sensitivity PMID:26341223
- STE7: null, systematic mutation set, 2 on a scale of 1 to 3, where 3 indicates the highest sensitivity PMID:26341223
- SUM1: null, systematic mutation set, 1 on a scale of 1 to 3, where 3 indicates the highest sensitivity PMID:26341223
- SWI4: null, systematic mutation set, 1 on a scale of 1 to 3, where 3 indicates the highest sensitivity PMID:26341223
- SWI6: null, systematic mutation set PMID:15166135; null, systematic mutation set, 2 on a scale of 1 to 3, where 3 indicates the highest sensitivity PMID:26341223
- TCO89 (Tco89p): null, systematic mutation set, 1 on a scale of 1 to 3, where 3 indicates the highest sensitivity PMID:26341223
- TEF4: null, systematic mutation set, 1 on a scale of 1 to 3, where 3 indicates the highest sensitivity PMID:26341223
- THP1: null, systematic mutation set, 1 on a scale of 1 to 3, where 3 indicates the highest sensitivity PMID:26341223
- THP3 (Thp3p): null, systematic mutation set, 1 on a scale of 1 to 3, where 3 indicates the highest sensitivity PMID:26341223
- TLD1: null, classical genetics PMID:34482605
- TPO1: null, systematic mutation set PMID:15388447; null, systematic mutation set, 3 on a scale of 1 to 3, where 3 indicates the highest sensitivity PMID:26341223
- TRA1: null, classical genetics PMID:34849885; null, classical genetics PMID:37889998
- TRM9: null, systematic mutation set, 2 on a scale of 1 to 3, where 3 indicates the highest sensitivity PMID:26341223
- TUP1: null, systematic mutation set, 1 on a scale of 1 to 3, where 3 indicates the highest sensitivity PMID:26341223; null, classical genetics PMID:34482605
- UBA4: null, systematic mutation set, 2 on a scale of 1 to 3, where 3 indicates the highest sensitivity PMID:26341223
- UBP15: null, systematic mutation set, 1 on a scale of 1 to 3, where 3 indicates the highest sensitivity PMID:26341223
- UBR2: null, systematic mutation set, 1 on a scale of 1 to 3, where 3 indicates the highest sensitivity PMID:26341223
- URE2: null, systematic mutation set, 1 on a scale of 1 to 3, where 3 indicates the highest sensitivity PMID:26341223
- URM1: null, systematic mutation set, 1 on a scale of 1 to 3, where 3 indicates the highest sensitivity PMID:26341223
- VAC14: null, systematic mutation set, 1 on a scale of 1 to 3, where 3 indicates the highest sensitivity PMID:26341223
- VAM6: null, systematic mutation set, 2 on a scale of 1 to 3, where 3 indicates the highest sensitivity PMID:26341223
- VAM7: null, systematic mutation set, 2 on a scale of 1 to 3, where 3 indicates the highest sensitivity PMID:26341223
- VMA2: null, systematic mutation set, 2 on a scale of 1 to 3, where 3 indicates the highest sensitivity PMID:26341223
- VMA21: null, systematic mutation set, slow growth on 100 ng/mL, no growth on 200 ng/mL PMID:15166135; null, systematic mutation set, 2 on a scale of 1 to 3, where 3 indicates the highest sensitivity PMID:26341223
- VMA22: null, systematic mutation set, 2 on a scale of 1 to 3, where 3 indicates the highest sensitivity PMID:26341223
- VMA3: null, systematic mutation set, slow growth on 100 ng/mL, no growth on 200 ng/mL PMID:15166135; null, systematic mutation set, 2 on a scale of 1 to 3, where 3 indicates the highest sensitivity PMID:26341223
- VMA4: null, systematic mutation set, 2 on a scale of 1 to 3, where 3 indicates the highest sensitivity PMID:26341223
- VMA5: null, systematic mutation set, 2 on a scale of 1 to 3, where 3 indicates the highest sensitivity PMID:26341223
- VMA7: null, systematic mutation set, 2 on a scale of 1 to 3, where 3 indicates the highest sensitivity PMID:26341223
- VPH2: null, systematic mutation set, 2 on a scale of 1 to 3, where 3 indicates the highest sensitivity PMID:26341223
- VPS20: null, systematic mutation set, 2 on a scale of 1 to 3, where 3 indicates the highest sensitivity PMID:26341223
- VPS24: null, systematic mutation set, 1 on a scale of 1 to 3, where 3 indicates the highest sensitivity PMID:26341223
- VPS25 (ESCRT-II subunit protein VPS25): null, systematic mutation set PMID:15388447; null, systematic mutation set, 2 on a scale of 1 to 3, where 3 indicates the highest sensitivity PMID:26341223
- VPS33: null, systematic mutation set, 2 on a scale of 1 to 3, where 3 indicates the highest sensitivity PMID:26341223
- VPS41: null, systematic mutation set, 2 on a scale of 1 to 3, where 3 indicates the highest sensitivity PMID:26341223
- VPS53: null, systematic mutation set, 1 on a scale of 1 to 3, where 3 indicates the highest sensitivity PMID:26341223
- VPS64: null, systematic mutation set, 2 on a scale of 1 to 3, where 3 indicates the highest sensitivity PMID:26341223
- VPS65: null, systematic mutation set PMID:15388447; null, systematic mutation set, 2 on a scale of 1 to 3, where 3 indicates the highest sensitivity PMID:26341223
- VPS75: null, systematic mutation set, 1 on a scale of 1 to 3, where 3 indicates the highest sensitivity PMID:26341223
- XRN1: null, systematic mutation set, 1 on a scale of 1 to 3, where 3 indicates the highest sensitivity PMID:26341223
- YAF9: null, systematic mutation set, 2 on a scale of 1 to 3, where 3 indicates the highest sensitivity PMID:26341223
- YBL094C: null, systematic mutation set, 3 on a scale of 1 to 3, where 3 indicates the highest sensitivity PMID:26341223
- YCK2: null, systematic mutation set, 1 on a scale of 1 to 3, where 3 indicates the highest sensitivity PMID:26341223
- YCR087W: null, systematic mutation set, 1 on a scale of 1 to 3, where 3 indicates the highest sensitivity PMID:26341223
- YDJ1: null, systematic mutation set, 3 on a scale of 1 to 3, where 3 indicates the highest sensitivity PMID:26341223
- YDR290W: null, classical genetics PMID:21810245
- YDR433W: null, systematic mutation set PMID:15388447
- YGR022C: null, classical genetics PMID:21810245
- YGR122W: null, systematic mutation set, 2 on a scale of 1 to 3, where 3 indicates the highest sensitivity PMID:26341223
- YJR018W: null, systematic mutation set, 1 on a scale of 1 to 3, where 3 indicates the highest sensitivity PMID:26341223
- YKE4: null, systematic mutation set, 1 on a scale of 1 to 3, where 3 indicates the highest sensitivity PMID:26341223
- YML034C-A: null, systematic mutation set, 1 on a scale of 1 to 3, where 3 indicates the highest sensitivity PMID:26341223
- YMR031W-A: null, systematic mutation set, 2 on a scale of 1 to 3, where 3 indicates the highest sensitivity PMID:26341223
- YNL120C: null, systematic mutation set, 1 on a scale of 1 to 3, where 3 indicates the highest sensitivity PMID:26341223
- YOL162W: null, systematic mutation set, 1 on a scale of 1 to 3, where 3 indicates the highest sensitivity PMID:26341223
- YPS1 (aspartyl protease): null, classical genetics PMID:16087741
- YPS7 (putative aspartic endopeptidase): null, classical genetics PMID:16087741
- ZUO1 (zuotin): null, systematic mutation set, slow growth on 100 ng/mL, no growth on 200 ng/mL PMID:15166135; null, systematic mutation set, 1 on a scale of 1 to 3, where 3 indicates the highest sensitivity PMID:26341223

Phenotype: resistance to chemicals: decreased (caspofungin)
Parent terms: is a resistance to chemicals: decreased
